# Ganglioneuroblastoma

Organism: Homo sapiens
Source: Enrichr library DisGeNET
Set type: genes associated with a disease
Resource: https://www.disgenet.org

Genes (41):
- NTRK2 (neurotrophic receptor tyrosine kinase 2)
- GDNF (glial cell derived neurotrophic factor)
- HIC1 (HIC ZBTB transcriptional repressor 1)
- BDNF (brain derived neurotrophic factor)
- TH (tyrosine hydroxylase)
- NME1 (NME/NM23 nucleoside diphosphate kinase 1)
- ALK (ALK receptor tyrosine kinase)
- RET (ret proto-oncogene)
- CRH (corticotropin releasing hormone)
- ITGAV (integrin subunit alpha V)
- CD44 (CD44 molecule (IN blood group))
- UTS2 (urotensin 2)
- PHOX2B (paired like homeobox 2B)
- CD58 (CD58 molecule)
- KDM1A (lysine demethylase 1A)
- FGF8 (fibroblast growth factor 8)
- NGF (nerve growth factor)
- ASCL1 (achaete-scute family bHLH transcription factor 1)
- TAC1 (tachykinin precursor 1)
- EDN3 (endothelin 3)
- EFS (embryonal Fyn-associated substrate)
- LGALS16 (galectin 16)
- SST (somatostatin)
- NPY (neuropeptide Y)
- TP53 (tumor protein p53)
- BCL2 (BCL2 apoptosis regulator)
- GAPDH (glyceraldehyde-3-phosphate dehydrogenase)
- ITGA5 (integrin subunit alpha 5)
- EGFR (epidermal growth factor receptor)
- ERBB3 (erb-b2 receptor tyrosine kinase 3)
- WASF3 (WASP family member 3)
- NTRK1 (neurotrophic receptor tyrosine kinase 1)
- LGALS3 (galectin 3)
- SLC2A1 (solute carrier family 2 member 1)
- VIP (vasoactive intestinal peptide)
- MYCN (MYCN proto-oncogene, bHLH transcription factor)
- PDLIM5 (PDZ and LIM domain 5)
- NCAM1 (neural cell adhesion molecule 1)
- PTHLH (parathyroid hormone like hormone)
- GAP43 (growth associated protein 43)
- LGALS13 (galectin 13)
